# Large fleshy ears

Organism: Homo sapiens
Source: DisGeNET, all sources
Class: Finding

Score 0.1 to 0.3 (13):
ATP6V1B2 KCNH1 MASP1 ABCC8 CDK13 COLEC10 PIGN NSD1 COLEC11 TBL1XR1 ALG9 TRAPPC9 TAPT1

UMLS: C3808403
